microRNA set: OR3A1
Species: Homo sapiens
Database: miEAA, miRTarBase mature

microRNAs (1):
- hsa-miR-335-5p
